Organism: Drosophila melanogaster
Source: Alliance of Genome Resources disease annotations
Evidence codes: IEA electronic annotation

Associated genes (1):
- GluProRS (Glutamyl-prolyl-tRNA synthetase): implicated via orthology, IEA based on EPRS1 (Hsa)

Disease: hypomyelinating leukodystrophy 15
A hypomyelinating leukodystrophy characterized by onset of motor and cognitive impairment of variable severity in the first or second decade of life that has material basis in homozygous or compound heterozygous mutation in the EPRS1 gene on chromosome 1q41.
Identifier: DOID:0070398
Synonyms: EPRS1-RELATED CONDITION; HLD15
Parent terms: is a autosomal recessive disease; is a hypomyelinating leukodystrophy
